Organism: Homo sapiens
Source: Enrichr library Rummagene signatures
Set type: gene sets mined from supplementary tables of open-access papers
Resource: https://rummagene.com/

Labelled down (203):
A1BG, AADAT, ABCA8, ACOT12, ACSL1, ACSM3, ACSM5, ADGRG7, ADH1A, ADH1B, ADH1C, ADH4, ADRA1A, AFM, AGXT2, AKR1D1, ALDH8A1, ALDOB, ANG, ANXA10, APOA5, APOF, AQP9, ASPA, BBOX1,
BCHE, BCO2, C1S, C6, C7, C8A, C9, CA2, CD14, CD163, CD209, CD5L, CDC37L1, CDH19, CDHR2, CFHR3, CFHR4, CFI, CFP, CIDEB, CLEC1B, CLEC4G, CLRN3, CLTRN, CNDP1,
CPEB3, CPED1, CPS1, CRHBP, CRP, CTH, CXCL1, CXCL12, CXCL14, CXCL2, CXCL3, CYP1A1, CYP1A2, CYP26A1, CYP2A13, CYP2A6, CYP2A7, CYP2B6, CYP2C18, CYP2C19, CYP2C9, CYP2E1, CYP39A1, CYP3A43, CYP3A5,
CYP4A11, CYP4A22, CYP8B1, DCN, DEPDC7, DNASE1L3, ECM1, EGR1, ESR1, ETNPPL, EXPH5, F9, FAM13A, FBP1, FCGR2A, FCGR2B, FCGR2C, FCN1, FCN2, FETUB, FGB, FMO3, FOS, FOSB, GHR,
GLS2, GLYAT, GNMT, GPD1, GPM6A, GSTZ1, GYS2, HAMP, HAO1, HAO2, HBB, HBD, HGF, HGFAC, HHIP, HP, HPD, HPR, HPX, HSD11B1, HSD17B6, ID1, IDO2, IGF1, IGFBP3,
IL13RA2, IL1RAP, ITIH4, JCHAIN, KCNN2, KMO, LCAT, LECT2, LIFR, LUM, LY6E, LYVE1, MARCO, MASP1, MBL2, MBNL2, MCC, MFAP3L, MFSD2A, MOGAT2, MS4A6A, MS4A6E, MT1X, MT2A, NAT1,
NAT2, NPY1R, NR1I2, OIT3, OLFML3, OTC, PALM2AKAP2, PBLD, PCK1, PDGFRA, PGLYRP2, PLAC8, PLG, PON1, RDH16, RETREG1, RIPOR3, RND3, RSPO3, S100A8, SDS, SERPINC1, SERPINE1, SLC10A1, SLC17A2,
SLC22A1, SLC22A7, SLC25A47, SLC27A5, SLC51A, SLCO1B1, SLCO1B3, SLCO1B7, SMIM24, SOCS2, SPP2, SRD5A2, SRPX, STAB2, STEAP3, STEAP4, TAT, TCIM, TDO2, TENM1, THBS1, THRSP, TTC36, TTR, UGT3A1,
UGT3A2, XDH, ZG16

Gene list: PMC9186757-aging-14-204093-s002.xlsx-GSE45267 DOWN-down-regulated Genes In GSE45267
Study: PMC9186757, GSE45267
